GO term: copper ion import across plasma membrane
Species: Escherichia coli K-12
Database: Gene Ontology annotations
Description: The directed movement of copper ions from outside of a cell, across the plasma membrane and into the cytosol.
Identifier: GO:0098705
Synonyms: copper cation import into cell; copper ion import into cell
Parent terms: is a plasma membrane copper ion transport; is a inorganic cation import across plasma membrane
Aspect: biological process
Evidence codes: IDA direct assay

Genes annotated directly (1):
- yebZ (CopD family protein): involved in, IDA PMID:40108346
